Organism: Xenopus laevis
Source: Gene Ontology annotations
Aspect: biological process
Evidence codes: IEA electronic annotation

Genes annotated directly (1):
- vps16.S (VPS16, CORVET/HOPS core subunit S homeolog): acts upstream of or within, IEA

Further genes annotated to more specific terms (27):
tmem41b.L, atg4d.L, atg12.S, lyset.L, hook3.S, clvs1.L, lamtor1.S, wipi1.S, zfyve26.L, atg16l1.L, aktip.S, wdr45b.S, atg13.S, hook2.L, rb1cc1.S, atg3.S, gba1.L, atg5.L, wipi2.L, wipi1.L, pik3c3.L, pikfyve.L, atg13.L, aktip.L, rb1cc1.L,
wdr45.S, atg16l1.S

GO term: vacuole organization
A process that is carried out at the cellular level which results in the assembly, arrangement of constituent parts, or disassembly of a vacuole.
Identifier: GO:0007033
Synonyms: vacuole organisation
Parent terms: is a organelle organization
Child terms with annotated genes: lytic vacuole organization (10); autophagosome organization (17)
